Organism: Caenorhabditis elegans
Source: Alliance of Genome Resources curated wild-type expression

Genes expressed here (2):
- hlh-1 (Myoblast determination protein 1 homolog): (Nematoda Life Stage, immunohistochemistry) PMID:2175254; (Nematoda Life Stage, RNA in situ) PMID:7607073
- pha-1 (F-box domain-containing protein;FTH domain-containing protein): (Nematoda Life Stage, in situ reporter) PMID:7607088

Structure: Cppaaaa
Embryonic cell of pedigree Cppaaaa.
Identifier: WBbt:0006511
Parent terms: is a body wall muscle cell from C lineage; is a embryonic cell; is a VLR
